microRNA set: Fibroblasts
Species: Homo sapiens
Database: miEAA, MNDR precursor

microRNAs (412):
hsa-mir-202, hsa-mir-326, hsa-mir-378c, hsa-mir-630, hsa-mir-29c, hsa-mir-323a, hsa-mir-23a, hsa-mir-492, hsa-let-7e, hsa-mir-378b, hsa-mir-34b, hsa-mir-92b, hsa-mir-1258, hsa-mir-1469, hsa-mir-195, hsa-mir-301a, hsa-mir-369, hsa-mir-519e, hsa-mir-938, hsa-mir-491, hsa-mir-574, hsa-mir-106a, hsa-mir-296, hsa-mir-612, hsa-mir-629,
hsa-mir-619, hsa-mir-1275, hsa-mir-520a, hsa-mir-2355, hsa-mir-589, hsa-mir-601, hsa-mir-10b, hsa-mir-628, hsa-mir-215, hsa-mir-548c, hsa-mir-640, hsa-mir-299, hsa-mir-595, hsa-mir-297, hsa-mir-148a, hsa-mir-621, hsa-mir-494, hsa-mir-1224, hsa-mir-485, hsa-mir-1322, hsa-mir-575, hsa-mir-375, hsa-mir-500a, hsa-mir-371a, hsa-mir-214,
hsa-mir-452, hsa-mir-615, hsa-mir-376b, hsa-mir-140, hsa-mir-374b, hsa-mir-300, hsa-mir-20a, hsa-mir-642a, hsa-mir-499a, hsa-mir-144, hsa-mir-520c, hsa-mir-34c, hsa-mir-590, hsa-mir-769, hsa-mir-191, hsa-mir-519d, hsa-mir-384, hsa-mir-1301, hsa-mir-365b, hsa-mir-216b, hsa-mir-151b, hsa-mir-1231, hsa-mir-519c, hsa-mir-146b, hsa-mir-3163,
hsa-mir-647, hsa-mir-611, hsa-mir-146a, hsa-mir-450b, hsa-mir-520b, hsa-mir-302a, hsa-mir-1229, hsa-mir-632, hsa-mir-376c, hsa-mir-145, hsa-mir-363, hsa-mir-487a, hsa-mir-122, hsa-mir-411, hsa-mir-517a, hsa-mir-663a, hsa-mir-600, hsa-mir-210, hsa-mir-1305, hsa-mir-1296, hsa-mir-126, hsa-mir-433, hsa-mir-1915, hsa-mir-1247, hsa-mir-557,
hsa-mir-488, hsa-mir-1236, hsa-mir-532, hsa-mir-193b, hsa-mir-504, hsa-mir-365a, hsa-mir-431, hsa-mir-500b, hsa-mir-132, hsa-mir-29a, hsa-mir-98, hsa-mir-524, hsa-mir-598, hsa-mir-197, hsa-mir-148b, hsa-mir-572, hsa-mir-338, hsa-mir-32, hsa-mir-301b, hsa-mir-155, hsa-mir-501, hsa-mir-1287, hsa-mir-455, hsa-mir-551a, hsa-mir-650,
hsa-mir-511, hsa-mir-1202, hsa-mir-139, hsa-mir-564, hsa-mir-874, hsa-mir-499b, hsa-mir-490, hsa-mir-873, hsa-mir-302f, hsa-mir-30b, hsa-mir-381, hsa-mir-663b, hsa-mir-302d, hsa-mir-513b, hsa-mir-885, hsa-mir-424, hsa-mir-223, hsa-mir-302e, hsa-mir-451a, hsa-mir-1827, hsa-mir-603, hsa-mir-328, hsa-mir-1290, hsa-mir-637, hsa-mir-922,
hsa-mir-552, hsa-mir-635, hsa-mir-149, hsa-mir-641, hsa-mir-1266, hsa-mir-378i, hsa-mir-577, hsa-mir-208a, hsa-let-7b, hsa-mir-591, hsa-mir-583, hsa-mir-200b, hsa-mir-196b, hsa-mir-346, hsa-mir-1207, hsa-mir-193a, hsa-let-7i, hsa-mir-548b, hsa-mir-520g, hsa-mir-638, hsa-mir-99a, hsa-mir-642b, hsa-mir-648, hsa-mir-135b, hsa-mir-370,
hsa-mir-3151, hsa-mir-204, hsa-mir-382, hsa-mir-1179, hsa-mir-614, hsa-mir-1273c, hsa-mir-599, hsa-mir-342, hsa-mir-610, hsa-mir-2861, hsa-mir-520f, hsa-mir-17, hsa-mir-506, hsa-mir-221, hsa-mir-133b, hsa-mir-593, hsa-mir-143, hsa-mir-302b, hsa-mir-186, hsa-mir-183, hsa-mir-31, hsa-mir-507, hsa-mir-744, hsa-mir-324, hsa-mir-527,
hsa-mir-27b, hsa-mir-125a, hsa-mir-525, hsa-mir-1181, hsa-mir-410, hsa-mir-152, hsa-mir-448, hsa-mir-339, hsa-mir-27a, hsa-mir-190b, hsa-mir-571, hsa-mir-422a, hsa-mir-130a, hsa-mir-421, hsa-mir-4257, hsa-mir-1260a, hsa-mir-616, hsa-mir-362, hsa-mir-199b, hsa-mir-127, hsa-mir-337, hsa-mir-608, hsa-mir-508, hsa-mir-423, hsa-mir-1299,
hsa-mir-142, hsa-mir-708, hsa-mir-636, hsa-mir-378g, hsa-mir-298, hsa-mir-99b, hsa-mir-519b, hsa-mir-942, hsa-mir-935, hsa-mir-520h, hsa-mir-3196, hsa-mir-4306, hsa-mir-432, hsa-mir-493, hsa-mir-19a, hsa-mir-675, hsa-mir-449a, hsa-mir-505, hsa-mir-1303, hsa-mir-409, hsa-mir-150, hsa-mir-3940, hsa-mir-10a, hsa-mir-33a, hsa-mir-330,
hsa-mir-1297, hsa-mir-760, hsa-mir-1323, hsa-mir-1256, hsa-mir-154, hsa-mir-766, hsa-mir-181c, hsa-mir-378e, hsa-let-7g, hsa-mir-211, hsa-mir-520d, hsa-mir-372, hsa-mir-671, hsa-mir-378a, hsa-mir-379, hsa-mir-660, hsa-mir-18a, hsa-mir-378f, hsa-mir-216a, hsa-mir-933, hsa-mir-208b, hsa-mir-544a, hsa-mir-582, hsa-mir-188, hsa-mir-378h,
hsa-mir-1180, hsa-mir-340, hsa-mir-134, hsa-mir-655, hsa-mir-484, hsa-mir-1234, hsa-mir-657, hsa-mir-451b, hsa-mir-1227, hsa-mir-544b, hsa-mir-224, hsa-mir-487b, hsa-mir-517c, hsa-mir-22, hsa-mir-323b, hsa-mir-654, hsa-mir-602, hsa-mir-106b, hsa-mir-187, hsa-mir-633, hsa-mir-217, hsa-mir-520e, hsa-mir-944, hsa-mir-34a, hsa-let-7c,
hsa-mir-503, hsa-mir-320a, hsa-mir-522, hsa-mir-373, hsa-mir-513c, hsa-mir-181d, hsa-mir-15b, hsa-mir-222, hsa-mir-542, hsa-mir-25, hsa-mir-518b, hsa-mir-627, hsa-mir-21, hsa-mir-130b, hsa-mir-545, hsa-mir-1293, hsa-mir-325, hsa-mir-495, hsa-mir-33b, hsa-mir-18b, hsa-let-7d, hsa-mir-2110, hsa-mir-625, hsa-mir-182, hsa-mir-15a,
hsa-mir-151a, hsa-mir-1471, hsa-mir-331, hsa-mir-454, hsa-mir-30e, hsa-mir-668, hsa-mir-23b, hsa-mir-498, hsa-mir-483, hsa-mir-30d, hsa-mir-1183, hsa-mir-3186, hsa-mir-659, hsa-mir-502, hsa-mir-147b, hsa-mir-510, hsa-mir-30a, hsa-mir-449b, hsa-mir-539, hsa-mir-518c, hsa-mir-3148, hsa-mir-662, hsa-mir-429, hsa-mir-767, hsa-mir-570,
hsa-mir-212, hsa-mir-200a, hsa-mir-141, hsa-mir-136, hsa-mir-377, hsa-mir-185, hsa-mir-361, hsa-mir-147a, hsa-mir-518e, hsa-mir-367, hsa-mir-518f, hsa-mir-383, hsa-mir-100, hsa-mir-758, hsa-mir-605, hsa-mir-584, hsa-mir-425, hsa-mir-765, hsa-mir-1909, hsa-mir-592, hsa-mir-1271, hsa-mir-523, hsa-mir-26b, hsa-mir-320e, hsa-mir-335,
hsa-mir-345, hsa-mir-205, hsa-mir-497, hsa-mir-489, hsa-mir-596, hsa-mir-1249, hsa-mir-622, hsa-mir-302c, hsa-mir-652, hsa-mir-1246, hsa-mir-569, hsa-mir-28, hsa-mir-1245a, hsa-mir-718, hsa-mir-190a, hsa-mir-93, hsa-mir-198, hsa-mir-1286, hsa-mir-561, hsa-mir-711, hsa-mir-526b, hsa-mir-20b, hsa-mir-646, hsa-mir-624, hsa-mir-567,
hsa-mir-1245b, hsa-mir-1228, hsa-mir-200c, hsa-mir-95, hsa-mir-617, hsa-mir-658, hsa-mir-96, hsa-mir-374a, hsa-mir-107, hsa-mir-192, hsa-mir-661, hsa-mir-449c
